# hindlimb cartilage condensation

Organism: Mus musculus
Source: Alliance of Genome Resources curated wild-type expression
Aspect: anatomical structure

Genes expressed here (42):
- Gpc6 (glypican 6): (TS21, RNA in situ) PMID:10480909
- Col2a1 (collagen, type II, alpha 1): (TS24, immunohistochemistry) PMID:24735995; (TS23, RNA in situ) PMID:31874220; 4 more
- Dhrs3 (dehydrogenase/reductase 3): (TS22, RNA in situ) PMID:9853961
- Kat6b (K(lysine) acetyltransferase 6B): (TS23, RNA in situ) PMID:21804188
- Pdk1 (pyruvate dehydrogenase kinase, isoenzyme 1): (TS22, knock-in reporter) PMID:33773101
- Klf4 (Kruppel-like transcription factor 4 (gut)): (TS21, RT-PCR) PMID:19272164
- Efemp1 (epidermal growth factor-containing fibulin-like extracellular matrix protein 1): (TS21, RNA in situ) PMID:12915309
- Hapln1 (hyaluronan and proteoglycan link protein 1): (TS21, RT-PCR) PMID:19272164
- Col1a1 (collagen, type I, alpha 1): (TS23, RNA in situ) PMID:31874220; (TS26, RNA in situ) PMID:31874220; 1 more
- Crabp1 (cellular retinoic acid binding protein I): (TS22, RNA in situ) PMID:2556642
- Rarg (retinoic acid receptor, gamma): (TS22, RNA in situ) PMID:2556642
- Fgfr4 (fibroblast growth factor receptor 4): (TS21, RT-PCR) PMID:19272164
- Grhl3 (grainyhead like transcription factor 3): (TS22, RNA in situ) PMID:27802170
- Spry2 (sprouty RTK signaling antagonist 2): (TS26, immunohistochemistry) PMID:31480885
- Lrp5 (low density lipoprotein receptor-related protein 5): (TS22, RNA in situ) PMID:27802170
- Snai1 (snail family zinc finger 1): (TS22, RNA in situ) PMID:1483390
- Gli3 (GLI-Kruppel family member GLI3): (TS21, RNA in situ) PMID:1289066
- Dcx (doublecortin): (TS21, knock-in reporter) PMID:21162077
- P3h1 (prolyl 3-hydroxylase 1): (TS21, RT-PCR) PMID:19272164
- Ihh (Indian hedgehog): (TS24, RNA in situ) PMID:8662546
- Klf2 (Kruppel-like transcription factor 2 (lung)): (TS21, RT-PCR) PMID:19272164
- Ccn1 (cellular communication network factor 1): (TS21, RNA in situ) PMID:1419914
- Sox11 (SRY (sex determining region Y)-box 11): (TS21, RNA in situ) PMID:23356643; (TS21, RT-PCR) PMID:19272164; 1 more
- Foxa3 (forkhead box A3): (TS21, RT-PCR) PMID:19272164
- Neo1 (neogenin): (TS22, immunohistochemistry) PMID:16552762
- Cdh2 (cadherin 2): (TS21, RT-PCR) PMID:19272164
- Comp (cartilage oligomeric matrix protein): (TS21, RT-PCR) PMID:19272164
- Runx2 (runt related transcription factor 2): (TS26, RNA in situ) PMID:31874220; (TS23, RNA in situ) PMID:31874220
- Nrp2 (neuropilin 2): (TS23, RNA in situ) PMID:9331348
- Cnmd (chondromodulin): (TS21, RNA in situ) PMID:11680695
- Bmp8a (bone morphogenetic protein 8a): (TS21, RT-PCR) PMID:19272164
- Pth1r (parathyroid hormone 1 receptor): (TS24, RNA in situ) PMID:8662546
- Rara (retinoic acid receptor, alpha): (TS22, RNA in situ) PMID:2556642
- Acan (aggrecan): (TS21, RT-PCR) PMID:19272164
- Runx3 (runt related transcription factor 3): (TS22, RT-PCR) PMID:16761282
- Fkbp3 (FK506 binding protein 3): (TS23, RNA in situ) PMID:15908283
- Hand2 (heart and neural crest derivatives expressed 2): (TS22, knock-in reporter) PMID:38703044
- Bmp2 (bone morphogenetic protein 2): (TS22, RNA in situ) PMID:27802170
- Trpv4 (transient receptor potential cation channel, subfamily V, member 4): (TS21, RT-PCR) PMID:19272164
- Adamts15 (ADAM metallopeptidase with thrombospondin type 1 motif 15): (TS23, immunohistochemistry) PMID:24220035
- Gdf5 (growth differentiation factor 5): (TS21, RT-PCR) PMID:19272164
- Dlk2 (delta like non-canonical Notch ligand 2): (TS24, immunohistochemistry) PMID:29057471; (TS26, immunohistochemistry) PMID:29057471

Further genes annotated to more specific terms (91):
- Fstl5 (follistatin-like 5)
- Amer1 (APC membrane recruitment 1)
- Vegfa (vascular endothelial growth factor A)
- Irx1 (Iroquois homeobox 1)
- Tle1 (transducin-like enhancer of split 1)
- Hoxc10 (homeobox C10)
- Cacna1c (calcium channel, voltage-dependent, L type, alpha 1C subunit)
- Slc7a8 (solute carrier family 7 (cationic amino acid transporter, y+ system), member 8)
- Mir140 (microRNA 140)
- Ptprv (protein tyrosine phosphatase receptor type V)
- Fgfr2 (fibroblast growth factor receptor 2)
- Hspg2 (perlecan (heparan sulfate proteoglycan 2))
- Gadd45b (growth arrest and DNA-damage-inducible 45 beta)
- Hoxa10 (homeobox A10)
- Ptch1 (patched 1)
- Tal1 (T cell acute lymphocytic leukemia 1)
- Elk3 (ETS transcription factor ELK3)
- Hmgb1 (high mobility group box 1)
- Cdkn1c (cyclin dependent kinase inhibitor 1C)
- Mmp14 (matrix metallopeptidase 14 (membrane-inserted))
- Spp1 (secreted phosphoprotein 1)
- Ccnd3 (cyclin D3)
- Runx1 (runt related transcription factor 1)
- Dmp1 (dentin matrix protein 1)
- Ibsp (integrin binding sialoprotein)
- Riox1 (ribosomal oxygenase 1)
- Pthlh (parathyroid hormone-like peptide)
- Bhlhe40 (basic helix-loop-helix family, member e40)
- Ccnd1 (cyclin D1)
- Pofut2 (protein O-fucosyltransferase 2)
- Fbln1 (fibulin 1)
- Matn1 (matrilin 1, cartilage matrix protein)
- Tenm4 (teneurin transmembrane protein 4)
- Galnt3 (polypeptide N-acetylgalactosaminyltransferase 3)
- Clec3a (C-type lectin domain family 3, member a)
- Tgfb1 (transforming growth factor, beta 1)
- Dipk2a (divergent protein kinase domain 2A)
- Bmp4 (bone morphogenetic protein 4)
- Esr1 (estrogen receptor 1 (alpha))
- Myb (Myb proto-oncogene, transcription factor)
- Mink1 (misshapen-like kinase 1 (zebrafish))
- Erg (ETS transcription factor)
- Vcan (versican)
- Sox9 (SRY (sex determining region Y)-box 9)
- Bmp6 (bone morphogenetic protein 6)
- Cdon (cell adhesion associated, oncogene regulated)
- Col27a1 (collagen, type XXVII, alpha 1)
- Pecam1 (platelet/endothelial cell adhesion molecule 1)
- Hoxd9 (homeobox D9)
- Slc7a5 (solute carrier family 7 (cationic amino acid transporter, y+ system), member 5)
- Spred2 (sprouty-related EVH1 domain containing 2)
- Gli1 (GLI-Kruppel family member GLI1)
- Papss2 (3'-phosphoadenosine 5'-phosphosulfate synthase 2)
- Ccnd2 (cyclin D2)
- Ncoa1 (nuclear receptor coactivator 1)
- Irx3 (Iroquois related homeobox 3)
- Col10a1 (collagen, type X, alpha 1)
- Maf (MAF bZIP transcription factor)
- Slc16a2 (solute carrier family 16 (monocarboxylic acid transporters), member 2)
- Sox5 (SRY (sex determining region Y)-box 5)
- Gas2 (growth arrest specific 2)
- Fancc (Fanconi anemia, complementation group C)
- Timp2 (tissue inhibitor of metalloproteinase 2)
- Mmp2 (matrix metallopeptidase 2)
- Mmp13 (matrix metallopeptidase 13)
- Mmp9 (matrix metallopeptidase 9)
- Bmp3 (bone morphogenetic protein 3)
- Timp1 (tissue inhibitor of metalloproteinase 1)
- Gli2 (GLI-Kruppel family member GLI2)
- Gas1 (growth arrest specific 1)
- Rbp4 (retinol binding protein 4, plasma)
- Cyp26b1 (cytochrome P450, family 26, subfamily b, polypeptide 1)
- Kdr (kinase insert domain protein receptor)
- Mepe (matrix extracellular phosphoglycoprotein with ASARM motif (bone))
- Rspo1 (R-spondin 1)
- Prdm1 (PR domain containing 1, with ZNF domain)
- Cacna1h (calcium channel, voltage-dependent, T type, alpha 1H subunit)
- Chrd (chordin)
- Trps1 (transcriptional repressor GATA binding 1)
- Zfp445 (zinc finger protein 445)
- Col24a1 (collagen, type XXIV, alpha 1)
- Sox6 (SRY (sex determining region Y)-box 6)
- Adam8 (a disintegrin and metallopeptidase domain 8)
- Tsc22d1 (TSC22 domain family, member 1)
- Bmpr1b (bone morphogenetic protein receptor, type 1B)
- Timp3 (tissue inhibitor of metalloproteinase 3)
- Fbln2 (fibulin 2)
- Ccn2 (cellular communication network factor 2)
- Ifitm5 (interferon induced transmembrane protein 5)
- Ofcc1 (orofacial cleft 1 candidate 1)
- Col1a2 (collagen, type I, alpha 2)

Identifier: EMAPA:32632
Parent terms: is a limb cartilage condensation; part of hindlimb mesenchyme
Child terms with annotated genes: femur cartilage condensation (58); fibula cartilage condensation (10); tibia cartilage condensation (46); foot cartilage condensation (28)
